Cell body
Mus musculus, miEAA, RNALocate mature

microRNAs (15):
mmu-let-7g-5p mmu-miR-195a-5p mmu-miR-434-3p mmu-miR-135a-5p mmu-miR-218-5p mmu-miR-423-3p mmu-miR-137-3p mmu-miR-296-5p mmu-miR-328-3p mmu-miR-16-5p mmu-miR-188-5p mmu-miR-124-3p mmu-miR-9-3p mmu-miR-379-5p mmu-miR-9-5p
